Organism: Drosophila melanogaster
Source: Gene Ontology annotations
Aspect: molecular function
Evidence codes: IBA biological aspect of ancestor; IDA direct assay; IMP mutant phenotype

Genes annotated directly (2):
- dmGlut (Dietary and metabolic glutamate transporter): enables, IMP PMID:22359624
- NaPi-III (Na[+]-dependent inorganic phosphate cotransporter type III): enables, IMP PMID:22359624; IBA

Shown not to apply (1):
- dmGlut : enables, IDA PMID:21728998

GO term: sodium:phosphate symporter activity
Enables the transfer of a solute or solutes from one side of a membrane to the other according to the reaction: Na+(out) + phosphate(out) = Na+(in) + phosphate(in).
Identifier: GO:0005436
Synonyms: sodium/phosphate symporter activity
Parent terms: is a phosphate transmembrane transporter activity; is a solute:sodium symporter activity
